# PMC9135407-elife-74513-supp9.xlsx-Up 2 FDR 0 05-GENE

Organism: Homo sapiens
Source: Enrichr library Rummagene signatures
Set type: gene sets mined from supplementary tables of open-access papers
Resource: https://rummagene.com/

Labelled up (1505):
AAAS, ABCA3, ABCA7, ABCB8, ABCC4, ABHD3, ABI3BP, ABITRAM, ABLIM3, ACACA, ACAD9, ACAT1, ACBD3, ACE, ACOT11, ACOX1, ACP5, ACSL1, ACTL10, ACVR2B, ADAM17, ADCY7, ADK, ADORA2B, ADRA2C,
AFDN, AFTPH, AGMAT, AGO3, AGPAT5, AHCTF1, AHCYL2, AHI1, AHNAK2, AK9, AKAP11, AKAP9, AKNA, AKR1A1, AKR1C1, AKR1C2, AKR1C3, AKR1C4, AKT1S1, AKTIP, ALAS1, ALDH1L1, ALG11, ALG2, ALG3,
ALKBH5, ALMS1, AMDHD2, ANAPC10, ANG, ANK2, ANKHD1, ANKHD1-EIF4EBP3, ANKRD22, ANKRD42, ANKS3, ANO8, ANXA3, AP1AR, AP3D1, AP4B1, AP5Z1, APBA3, APBB3, APOA4, AR, ARF4, ARFGEF2, ARFGEF3, ARG2,
ARHGAP39, ARHGEF1, ARHGEF28, ARL1, ARL13B, ARL4A, ARL5B, ARL6IP6, ARMC9, ARMCX1, ARMCX4, ARV1, ASAH2, ASB1, ASB16, ASCC2, ASIC3, ASPHD1, ASPNAT, ASS1, ASXL2, ATAD3A, ATAD3B, ATAD3C, ATF3,
ATF6, ATG101, ATG16L2, ATL2, ATM, ATP11A, ATP13A1, ATP5MC1, ATP6V0B, ATP6V0E2, ATP6V1C1, ATP7A, ATP8A1, ATR, AURKAIP1, AVL9, AVPI1, B3GNT5, B4GALT7, BAG5, BAG6, BAIAP3, BBOF1, BCAN, BCL2,
BCL2L11, BEND7, BEST1, BEX1, BEX2, BEX4, BIRC3, BIRC6, BIRC7, BIRC8, BLTP3B, BLZF1, BMI1, BMP2, BMPR1B, BNIP1, BOD1L1, BORA, BORCS6, BPNT2, BRCA2, BRF2, BRICD5, BRIX1, BRSK1,
BRSK2, BSDC1, C1GALT1, C2CD2L, C5AR1, CA13, CACNA2D2, CACUL1, CADPS2, CAMKK1, CAMLG, CARD14, CARMIL2, CASTOR1, CATSPER1, CBFA2T2, CBFA2T3, CBLB, CBX7, CCDC125, CCDC142, CCDC148, CCDC149, CCDC15, CCDC163,
CCDC171, CCDC191, CCDC40, CCDC47, CCDC68, CCDC7, CCDC8, CCDC89, CCDC9, CCL26, CCL28, CCNT1, CCP110, CCPG1, CCR10, CCSAP, CD274, CD55, CD68, CDCA7L, CDH15, CDHR1, CDK20, CDK2AP2, CDK5RAP3,
CDKAL1, CDKN2A, CDKN2B, CDON, CEBPA, CELF6, CELSR3, CENPN, CEP192, CEP350, CEP43, CEP57, CEP57L1, CEP70, CEP76, CEP83, CEP85, CEP95, CEPT1, CERT1, CFAP119, CFAP126, CFAP263, CFAP44, CFAP54,
CFAP91, CFAP92, CGREF1, CH25H, CHAD, CHCHD3, CHCHD6, CHD1, CHD7, CHKA, CHM, CHMP4C, CHRNE, CIB1, CKS2, CLCN3, CLCN4, CLCN5, CLCN6, CLCN7, CLDN1, CLDN12, CLDN15, CLDN3, CLINT1,
CLN8, CLPB, CLUH, CMC2, CMSS1, CNDP2, CNNM3, CNOT10, CNOT6L, CNOT9, CNPY2, COG1, COG3, COG5, COG6, COL10A1, COL4A3, COL4A4, COMMD3-BMI1, COQ10B, COQ4, COQ9, CPAP, CPEB1, CPEB4,
CPNE8, CPVL, CRABP2, CREB3, CREG1, CREG2, CRIPT, CSF2RB, CSNK2A1, CSNK2A3, CTAGE1, CTAGE15, CTAGE4, CTAGE6, CTAGE8, CTAGE9, CTH, CTNS, CWC22, CXCL1, CXCL2, CXCL3, CXXC1, CYB561, CYB561D2,
CYB5D1, CYCS, CYLD, CYP1B1, CYP27B1, CYP2R1, CYP4V2, DCAF1, DCAF10, DCAF13, DCAF5, DDI2, DDIT3, DDIT4L, DDX11, DDX11L8, DDX12P, DDX18, DDX21, DDX31, DDX39A, DDX46, DDX55, DEDD2, DENND11,
DENND4A, DERL1, DERL3, DESI1, DGAT2, DGCR6, DGCR6L, DGKI, DHCR7, DHDDS, DHTKD1, DIS3, DKK1, DMGDH, DMXL1, DMXL2, DNAAF8, DNAH12, DNAH2, DNAJA3, DNAJB2, DNAJB9, DNAJC1, DNAJC10, DNAJC12,
DNAJC25, DNAJC25-GNG10, DNAJC27, DNAJC3, DNAJC6, DNHD1, DNLZ, DNTTIP1, DOC2A, DOHH, DOK3, DPAGT1, DPF3, DPH2, DPH6, DPH7, DPP9, DRC2, DSN1, DTNA, DTWD2, DUS4L, DUSP19, DUSP4, DUSP9,
DYNC2H1, DYRK3, DYRK4, E2F5, E2F7, E4F1, EAF2, EBF2, EBF3, EDA2R, EDC3, EDEM1, EEF1AKMT4, EFCAB3, EFHC1, EFL1, EFNA3, EFS, EIF2AK3, ELAPOR1, ELOVL5, ELOVL6, ELP1, ELP2, ELP5,
EMG1, EML6, EMSY, ENTPD4, EP400, EPB41, EPB41L3, EPG5, EPOR, ERCC5, ERLEC1, ERN1, ESCO1, ESPL1, ESR1, ESYT3, ETV1, ETV4, EVI2B, EXD2, EXOC6, F12, F2RL3, FABP3, FADS1,
FADS2, FAF2, FAHD1, FAHD2A, FAHD2B, FAIM2, FAM111A, FAM120C, FAM124A, FAM151B, FAM156A, FAM156B, FAM161A, FAM161B, FAM167A, FAM174C, FAM177A1, FAM180A, FAM227A, FAM229A, FAM53A, FAM8A1, FAN1, FARSA, FASN,
FASTKD5, FBXL16, FBXL17, FBXO36, FBXO48, FBXO6, FBXW10, FBXW10B, FBXW8, FDPS, FEM1C, FEN1, FERMT3, FGF2, FGF21, FGFBP3, FKBPL, FLRT2, FNIP1, FOCAD, FOLR2, FOLR3, FOSB, FOXJ3, FOXO4,
FOXRED1, FRMD5, FSBP, FSIP1, FSTL4, FTH1, FTL, FTSJ1, FUCA1, FZD5, G0S2, GAB2, GAB4, GALE, GALK2, GALNT12, GALNT3, GAR1, GAS2L3, GATAD1, GATD3, GBF1, GCAT, GCKR, GCN1,
GCNT3, GDAP2, GDF15, GDPGP1, GET4, GFOD1, GFPT1, GGCX, GGT1, GGT2P, GGT3P, GGTLC1, GGTLC2, GGTLC3, GIGYF2, GIN1, GIPR, GKAP1, GLRB, GLRX, GLRX2, GLYCTK, GNAL, GNB1L, GNE,
GNL2, GNL3, GNPDA1, GOLGA1, GOLGA2, GOLGA3, GOLGA4, GOLGA5, GOLGB1, GOLM2, GOLPH3L, GOLT1B, GON7, GOSR1, GOSR2, GOT1, GPANK1, GPAT3, GPATCH1, GPNMB, GPR107, GPR173, GPR180, GPR3, GPT2,
GRAMD1B, GRAMD4, GRPEL2, GSAP, GTF2F1, GTPBP2, GXYLT1, GYPC, GZF1, H2AC25, H2BC5, HACL2, HAGH, HARBI1, HCLS1, HCN3, HDAC4, HDAC6, HDDC3, HERC1, HERPUD1, HES2, HEY1, HID1, HIP1R,
HIVEP2, HKDC1, HM13, HMGCR, HMGCS1, HMOX1, HPS4, HRK, HROB, HS1BP3, HSD17B7, HSDL1, HSPA13, HSPA1B, HSPA5, HSPA9, HSPBAP1, HTR2B, HUWE1, HYAL1, HYAL3, HYKK, HYOU1, HYPK, ICAM2,
IDH1, IER3IP1, IFRD1, IFT172, IGDCC4, IKZF5, IL20RB, IMP4, INA, INHBE, INO80D, INPP5J, INSIG1, INSIG2, IP6K3, IPO11, IPO4, IPPK, IQCC, IQCK, IQSEC2, IRAK2, IRAK3, IRGQ, IRS2,
IRX5, JAG2, JMJD6, JMY, KANTR, KAZALD1, KBTBD11, KCNC4, KCNJ14, KCNJ2, KCP, KCTD11, KCTD7, KDELR3, KDM4C, KDM6B, KDSR, KHDC4, KIAA1671, KIF16B, KIF24, KIF27, KLC4, KLF13, KLF15,
KLF4, KLHDC10, KLHDC7B, KLHL15, KLHL28, KMT2A, KMT2C, KMT5C, KRIT1, KRT15, L3MBTL2, LAGE3, LAMA1, LAMP3, LAMTOR3, LARP1, LARP1B, LAT, LBHD1, LCA5L, LCORL, LDHD, LEPROTL1, LHFPL2, LIF,
LIG1, LIN52, LIN7B, LIPE, LMBRD2, LMF2, LMLN, LONP1, LONRF1, LPCAT1, LPIN1, LRIF1, LRIG2, LRP8, LRRC27, LRRC34, LRRC73, LRRIQ3, LRRK2, LTB4R, LTB4R2, LTN1, LURAP1L, LY96, LYPD3,
LYPLAL1, LYSET, LYSMD3, LYST, LZTFL1, MACO1, MAFG, MAGEH1, MAMSTR, MAN1C1, MANEAL, MAP1LC3B, MAP1LC3B2, MAP3K13, MAP7, MAP9, MAPK13, MATCAP2, MATN1, MAX, MBD4, MCEE, MCOLN1, MCRIP2, MCUB,
MDC1, MDH1, MED10, MED31, MEDAG, MEI1, METTL1, METTL16, METTL25B, MEX3C, MFSD1, MFSD2A, MFSD6, MFSD8, MGA, MGST1, MIA2, MIA3, MIB2, MICALL1, MIGA1, MINAR1, MIS18BP1, MLEC, MLH1,
MME, MMP1, MMP15, MMP16, MMUT, MNT, MOCOS, MOGS, MON2, MORN1, MORN4, MOSPD1, MPC1, MPP1, MPV17L, MPZ, MROH1, MRPL2, MRPL55, MSANTD3-TMEFF1, MSTO1, MT1X, MT2A, MTHFD2L, MTHFR,
MTO1, MTOR, MTPAP, MTR, MUC20, MVD, MXD1, MYBBP1A, MYCBP2, MYH15, MYNN, MYOZ2, MYSM1, MZF1, MZT1, N4BP2, NAA35, NAA80, NABP2, NADK2, NAGK, NAMPT, NANOS1, NANP, NAPA,
NAT9, NAV2, NBEAL2, NCDN, NCEH1, NDC1, NDUFAF2, NDUFS1, NDUFV3, NECAB2, NECAP1, NEDD4, NEK11, NEK8, NELFE, NEU1, NEURL4, NFKB2, NFKBIB, NFKBID, NFYA, NHLRC3, NHSL1, NHSL2, NIBAN1,
NLE1, NLN, NLRC3, NLRP1, NME7, NMRK1, NOC4L, NOCT, NOD2, NOL6, NOLC1, NOP58, NOSTRIN, NOTCH4, NPC1, NPRL2, NPTXR, NR4A2, NR4A3, NRCAM, NRG1, NSMAF, NSUN4, NT5DC2, NT5M,
NUBP2, NUCB2, NUDT13, NUDT14, NUDT21, NUDT4, NUDT8, NUDT9, NUP58, NUPR1, NUS1, NXT1, OARD1, OCLN, ODAD3, ODAD4, ODF2, OLAH, OLR1, ORC1, ORC6, ORMDL1, OSBP, OSCAR, OSER1,
OSGIN1, OSGIN2, OSTM1, OTUB2, OXCT1, OXNAD1, P2RX1, P2RX7, P4HB, PACRGL, PAF1, PAG1, PAGR1, PAM16, PAMR1, PANK3, PANX2, PAPPA2, PARD6A, PARM1, PARP3, PAX8, PBRM1, PCBD2, PCDH12,
PCMT1, PCSK1N, PCSK4, PCYT2, PDE12, PDE4D, PDE4DIP, PDE8A, PDGFC, PDIK1L, PDP2, PDPK1, PDPK2P, PDXDC1, PDXDC2P, PDXK, PDZD7, PEG10, PELP1, PERM1, PES1, PFKFB2, PGAM2, PGAM5, PGM3,
PHC3, PHF1, PHF20L1, PHF7, PHKA1, PHKG2, PHLDB3, PHOSPHO2, PHYH, PI4K2A, PIBF1, PICK1, PIERCE2, PIGA, PIGH, PIGL, PIK3C2A, PIKFYVE, PILRB, PIM3, PIP4P1, PJA2, PKD1L2, PKD2L1, PKDREJ,
PKN2, PKP4, PLCXD1, PLD6, PLEK2, PLEKHB2, PLEKHM1, PLEKHN1, PLIN2, PLPP5, PLXNB3, PMS1, PMVK, PNMA8A, PNO1, PNPLA8, POLE3, POLR1B, POLR3E, POLRMT, POMT2, POT1, PPAN, PPAN-P2RY11, PPARA,
PPARG, PPAT, PPFIA3, PPIP5K2, PPM1H, PPM1K, PPOX, PPP1R11, PPP1R15A, PPP1R3E, PPP1R3F, PPRC1, PRDX5, PRELID3B, PRKAB1, PRMT5, PRNP, PROS1, PRPH, PRPH2, PRR14, PRR36, PRRC1, PSMC4, PSMD12,
PSPN, PTGR2, PTGS2, PTHLH, PTPDC1, PTPN22, PTPN23, PTPRB, PTPRK, PTPRR, PTRH2, PUS1, PUSL1, QPCTL, QPRT, QRICH1, QSOX2, RAB18, RAB26, RAB27B, RAB33A, RAB36, RAB39B, RAB3GAP2, RAB3IP,
RAB40A, RAB40AL, RAB40B, RABL3, RAD50, RADIL, RADX, RALA, RALGPS1, RANBP10, RANBP2, RAPGEF3, RASAL3, RASD1, RBKS, RBM15, RBM19, RBM28, RBSN, RCOR1, RDH11, RECQL4, REL, RELA, RENBP,
RER1, RETREG1, RGL3, RHBDL1, RHCE, RHD, RHOF, RIMBP3, RIMBP3B, RIMBP3C, RIMOC1, RIOX2, RLIM, RND3, RNF113A, RNF13, RNF145, RNF207, RNF6, RNMT, ROBO3, ROBO4, RPA2, RPF2, RPGRIP1L,
RPS6KA5, RPS6KC1, RPS6KL1, RRAGC, RRAGD, RRP12, RSAD1, RSPH3, RTN4R, SAFB2, SAMD10, SAPCD2, SAR1B, SART1, SCAMP3, SCD, SCFD2, SCML2, SCN3B, SCX, SDE2, SEC11C, SEC16A, SEC16B, SEC22B,
SEC23B, SEC23IP, SEC24A, SEC63, SELENOI, SELENOS, SEMA3B, SERP1, SETD7, SETDB2, SEZ6L2, SFMBT1, SFXN4, SGTB, SH2B2, SH2D5, SHLD3, SHOX2, SHROOM1, SIKE1, SKIC2, SLAIN2, SLC10A3, SLC10A7, SLC11A2,
SLC15A2, SLC16A13, SLC17A5, SLC17A9, SLC18B1, SLC19A2, SLC22A15, SLC22A5, SLC23A3, SLC25A22, SLC25A29, SLC25A32, SLC25A35, SLC25A45, SLC29A3, SLC30A4, SLC30A5, SLC30A6, SLC30A7, SLC30A9, SLC31A1, SLC35A3, SLC35E1, SLC35F6, SLC35G2,
SLC36A4, SLC37A2, SLC38A10, SLC38A12, SLC38A5, SLC39A8, SLC41A2, SLC46A1, SLC46A3, SLC4A8, SLC50A1, SLC5A3, SLC66A1, SLC68A1, SLC6A16, SLC7A11, SLC7A8, SLFN11, SLFN13, SLFN5, SMCHD1, SMCR8, SMIM40, SMPDL3A, SMYD5,
SNORC, SNPH, SNX8, SOX8, SPAG1, SPAG9, SPART, SPATA17, SPEF2, SPG7, SPICE1, SPIRE1, SPIRE2, SPNS1, SPNS2, SPRED2, SPRY2, SPRYD7, SPSB3, SPTSSA, SPTY2D1, SPX, SQLE, SQSTM1, SRA1,
SREBF1, SRGAP3, SRMS, SRP54, SRPRA, SRPRB, SRXN1, SS18L1, SSX2IP, ST3GAL6, STAG1, STAM, STIM2, STT3A, STX3, STXBP2, SUCO, SULT1A1, SULT1A2, SULT1A3, SULT1A4, SUPT5H, SUPV3L1, SWT1, SYNJ1,
SYNRG, SYPL2, SYT14, SYT7, SYVN1, TADA1, TAF13, TAF1A, TAF4B, TAF5, TAF9, TARBP1, TASOR2, TBC1D15, TBC1D17, TBC1D24, TBC1D8, TCEA3, TCEAL7, TCF19, TCF7, TCTA, TDRKH, TEX30, TEX35,
TFB2M, TFRC, TGDS, TGFBR3, TH, THAP7, THEM6, THEMIS2, THOC3, THUMPD1, TIGD5, TIMM10B, TIMM21, TIMM8A, TIMP4, TLCD1, TLCD4, TLR6, TM9SF2, TMC7, TMCC3, TMCO1, TMEFF1, TMEM106B, TMEM120B,
TMEM125, TMEM140, TMEM151A, TMEM154, TMEM170B, TMEM182, TMEM192, TMEM198, TMEM200B, TMEM200C, TMEM208, TMEM220, TMEM223, TMEM233, TMEM38B, TMEM39A, TMEM41B, TMEM67, TMEM71, TMEM88, TMF1, TMX2, TNFRSF10A, TNFRSF10B, TNFRSF10C,
TNFRSF10D, TNFRSF14, TNIK, TNKS, TOGARAM1, TOM1L1, TOMM40, TOMM5, TOMM6, TOP3A, TP53BP1, TPK1, TPMT, TPP1, TPRG1L, TPRN, TREX1, TRIB3, TRIM16, TRIM16L, TRIM24, TRIM27, TRIM39, TRIM47, TRIM52,
TRIM65, TRIM7, TRIP11, TRMT1, TRMT11, TRMT2A, TRMT61A, TRUB2, TSC1, TSLP, TSN, TSPAN1, TSPAN13, TSR1, TSSK6, TTC17, TTC21A, TTC3, TTC32, TTC39B, TTC8, TTLL11, TUBA4A, TUBGCP5, TULP3,
TUT4, TVP23B, TVP23C, TVP23C-CDRT4, TXLNG, TXNDC11, TXNL4B, UAP1, UAP1L1, UBA5, UBA6, UBAP2, UBASH3B, UBIAD1, UBN2, UBR4, UBXN11, UBXN8, UCHL5, UFL1, UFM1, ULBP1, ULBP2, ULBP3, ULK4,
UNC13A, UPF2, UPF3B, UPP1, URB1, USP31, USP36, USP37, USP54, UTP11, UTP18, UTP6, UVSSA, VAC14, VAMP4, VARS1, VASH1, VEPH1, VGF, VIRMA, VMAC, VPS35, VPS53, VSIG10L, WBP2,
WDPCP, WDR24, WDR36, WDR4, WDR43, WDR5B, WDR7, WDR74, WDR81, WDR90, WDR97, WDSUB1, WHAMM, WHR1, WHRN, WIPF3, WNK1, WRN, XIAP, XKR6, XKR9, XPNPEP3, XPO7, XYLB, YAE1,
YIF1A, YIPF2, YIPF5, YKT6, YME1L1, YPEL4, YRDC, ZBED3, ZBTB11, ZBTB12, ZBTB20, ZBTB21, ZBTB24, ZBTB25, ZBTB35, ZBTB40, ZBTB41, ZBTB49, ZC2HC1C, ZC3H12C, ZC3H6, ZCCHC14, ZCCHC17, ZCCHC4, ZCCHC7,
ZCWPW2, ZDBF2, ZDHHC2, ZDHHC24, ZFAND1, ZFP36, ZFP37, ZFP41, ZFPL1, ZFYVE26, ZMAT1, ZMYM6, ZMYND10, ZNF121, ZNF160, ZNF202, ZNF24, ZNF274, ZNF275, ZNF280C, ZNF347, ZNF384, ZNF398, ZNF449, ZNF471,
ZNF521, ZNF524, ZNF526, ZNF557, ZNF558, ZNF566, ZNF582, ZNF598, ZNF605, ZNF607, ZNF646, ZNF664, ZNF665, ZNF696, ZNF697, ZNF770, ZNF787, ZNF791, ZNF8, ZNF879, ZNF880, ZNRD2, ZRANB2, ZRANB3, ZSWIM8,
ZW10, ZXDA, ZXDB, ZXDC, ZZEF1

Study: PMC9135407
